Organism: Homo sapiens
Source: LncTarD

Positively regulated targets (2):
- CK1ª┼: Lung adenocarcinoma, histone modification, cell invasion(+);cell migration(+);cell metastasis(+);WNT/beta-catenin signaling pathway(+); PMID 31235588
- DDX3X (DEAD-box helicase 3 X-linked): Lung adenocarcinoma, histone modification, cell invasion(+);cell migration(+);cell metastasis(+);WNT/beta-catenin signaling pathway(+); PMID 31235588

Regulator (lncRNA or gene): LINC00673-v4
